Compound: PD226180
Species: Homo sapiens
Database: Probes & Drugs

Targets (8):
- ALDH1A1 (aldehyde dehydrogenase 1 family member A1): biochemical pActivity 4.65
- ATM (ATM serine/threonine kinase): biochemical pActivity 5.4
- CYP1A2 (cytochrome P450 family 1 subfamily A member 2): biochemical pActivity 5.35
- CYP2C19 (cytochrome P450 family 2 subfamily C member 19): biochemical pActivity 5.0
- CYP2C9 (cytochrome P450 family 2 subfamily C member 9): biochemical pActivity 4.85
- CYP3A4 (cytochrome P450 family 3 subfamily A member 4): biochemical pActivity 5.05
- HPGD (15-hydroxyprostaglandin dehydrogenase): biochemical pActivity 4.6
- MAPT (microtubule associated protein tau): biochemical pActivity 4.5
